GO term: negative regulation of actin filament polymerization
Species: Candida dubliniensis CD36
Database: Gene Ontology annotations
Description: Any process that stops, prevents, or reduces the frequency, rate or extent of actin polymerization.
Identifier: GO:0030837
Synonyms: down regulation of actin filament polymerization; down-regulation of actin filament polymerization; downregulation of actin filament polymerization; negative regulation of actin polymerization
Parent terms: is a regulation of actin filament polymerization; is a negative regulation of protein polymerization; is a negative regulation of cytoskeleton organization; is a negative regulation of supramolecular fiber organization
Regulates: negatively regulates actin filament polymerization
Aspect: biological process
Evidence codes: IEA electronic annotation

Genes annotated directly (1):
- CD36_21070 (uncharacterized protein): acts upstream of or within, IEA
